PD180061
Homo sapiens, Probes & Drugs

Targets (11):
- CHRNA1 (cholinergic receptor nicotinic alpha 1 subunit): cellular pActivity 8.04
- CHRNA3 (cholinergic receptor nicotinic alpha 3 subunit): cellular pActivity 8.33
- CHRNA4 (cholinergic receptor nicotinic alpha 4 subunit): cellular pActivity 7.34
- CHRNB1 (cholinergic receptor nicotinic beta 1 subunit): cellular pActivity 8.04
- CHRNB2 (cholinergic receptor nicotinic beta 2 subunit): cellular pActivity 7.51
- CHRNB4 (cholinergic receptor nicotinic beta 4 subunit): cellular pActivity 8.33
- CHRND (cholinergic receptor nicotinic delta subunit): cellular pActivity 8.04
- CHRNG (cholinergic receptor nicotinic gamma subunit): cellular pActivity 8.04
- SLC6A2 (solute carrier family 6 member 2): cellular pActivity 5.09
- SLC6A3 (solute carrier family 6 member 3): cellular pActivity 5.64
- SLC6A4 (solute carrier family 6 member 4): cellular pActivity 5.16
